# Fzd1

Organism: Mus musculus
Source: miEAA, miRTarBase mature

microRNAs (6):
mmu-miR-183-5p, mmu-miR-410-3p, mmu-miR-344e-3p, mmu-miR-3059-5p, mmu-miR-297a-5p, mmu-miR-344d-3p
